cyp2c19
Homo sapiens, Harmonizome dataset GeneRIF Biological Term Annotations

cytochrome P450, family 2, subfamily C, polypeptide 19. This gene encodes a member of the cytochrome P450 superfamily of enzymes. The cytochrome P450 proteins are monooxygenases which catalyze many reactions involved in drug metabolism and synthesis of cholesterol, steroids and other lipids. This protein localizes to the endoplasmic reticulum and is known to metabolize many xenobiotics, including the anticonvulsive drug mephenytoin, omeprazole, diazepam and some barbiturates. Polymorphism within this gene is associated with variable ability to metabolize mephenytoin, known as the poor metabolizer and extensive metabolizer phenotypes. The gene is located within a cluster of cytochrome P450 genes on chromosome 10q24. [provided by RefSeq, Jul 2008] (NCBI Entrez Gene Database, 1557)

Set type: biological term
Association: gene-biological term associations from literature-supported statements describing functions of genes
Measurement: association by literature curation

Genes (25):
GGCX, GATA4, P2RY12, ITGB3, SLC10A1, CYP2E1, CYP2C8, CYP3A4, PON1, APOE, ABCC4, CYP3A5, MIR34A, VKORC1, IL1B, CYP2D6, SLCO1B1, CES1P1, POR, CYP2J2, CYP1A2, CYP2C19, ABCB1, SOD2, CYP2C9
